Organism: Homo sapiens
Source: MSigDB 2026.2.Hs, GO biological process

Members (14):
ACE2, ARL6IP1, ARL6IP5, ATP1A2, CLTRN, ITGB1, PER2, RGS2, RGS4, SLC17A8, SLC43A1, SLC43A2, SLC7A5, TNF

Set: GOBP_REGULATION_OF_AMINO_ACID_TRANSMEMBRANE_TRANSPORT
regulation of amino acid transmembrane transport
Exact source: GO:1903789
